Organism: Homo sapiens
Source: Probes & Drugs

Targets (4):
- S1PR3 (sphingosine-1-phosphate receptor 3): cellular pActivity 5.37
- S1PR4 (sphingosine-1-phosphate receptor 4): cellular pActivity 5.49
- S1PR5 (sphingosine-1-phosphate receptor 5): cellular pActivity 6.87
- S1PR1 (sphingosine-1-phosphate receptor 1): agonist; biochemical pActivity 8.91; cellular pActivity 8.72

Compound: CYM5442
